GO term: substance P receptor activity
Species: Sus scrofa
Database: Gene Ontology annotations
Description: Combining with substance P, the peptide Arg-Pro-Lys-Pro-Gln-Gln-Phe-Phe-Gly-Leu-Met, to initiate a change in cell activity.
Identifier: GO:0016496
Parent terms: is a tachykinin receptor activity
Aspect: molecular function
Evidence codes: IBA biological aspect of ancestor; IEA electronic annotation

Genes annotated directly (1):
- TACR1 (tachykinin receptor 1): enables, IBA; IEA
